# crystal cell differentiation

Organism: Drosophila melanogaster
Source: Gene Ontology annotations
Aspect: biological process
Evidence codes: IMP mutant phenotype; TAS traceable author statement

The process in which a hemocyte precursor cell acquires the characteristics of a crystal cell, a class of cells that contain crystalline inclusions and are involved in the melanization of pathogenic material in the hemolymph.

Genes annotated directly (5):
- N (Notch): involved in, IMP PMID:12445385; IMP PMID:12569125
- Su(H) (Suppressor of Hairless): involved in, IMP PMID:12445385
- lz (lozenge): involved in, IMP PMID:10753120
- srp (serpent): involved in, TAS PMID:14602069
- Ser (Serrate): involved in, IMP PMID:12445385; IMP PMID:12569125

Further genes annotated to more specific terms (13):
asrij, Drp1, gcm, gcm2, htl, Marf, pnt, pyr, Ras85D, rl, ths, ush, wg

Identifier: GO:0042688
Parent terms: is a hemocyte differentiation
Child terms with annotated genes: embryonic crystal cell differentiation (3); lymph gland crystal cell differentiation (11)
